Embryoma
Homo sapiens, Harmonizome dataset DISEASES Text-mining Gene-Disease Association Evidence Scores 2025

A carcinosarcoma and embryonal cancer that is located_in embryonic tissue and results_in a mass of rapidly growing cells. (Human Disease Ontology, DOID_4766)

Set type: disease
Association: gene-disease associations from automated text-mining of biomedical literature
Measurement: association by text-mining

Genes (22):
- CDK5RAP3 (CDK5 regulatory subunit associated protein 3)
- AFP (alpha fetoprotein)
- CEBPG (CCAAT enhancer binding protein gamma)
- FOXL1 (forkhead box L1)
- ALOX15B (arachidonate 15-lipoxygenase type B)
- TUBA1B (tubulin alpha 1b)
- NAT10 (N-acetyltransferase 10)
- NFIX (nuclear factor I X)
- MAD2L1 (mitotic arrest deficient 2 like 1)
- CDCA8 (cell division cycle associated 8)
- GATA5 (GATA binding protein 5)
- CALCA (calcitonin related polypeptide alpha)
- CTF1 (cardiotrophin 1)
- ELAC1 (elaC ribonuclease Z 1)
- FOXJ1 (forkhead box J1)
- CSF2 (colony stimulating factor 2)
- SALL4 (spalt like transcription factor 4)
- PFDN1 (prefoldin subunit 1)
- GEMIN6 (gem nuclear organelle associated protein 6)
- NKX2-1 (NK2 homeobox 1)
- APOA5 (apolipoprotein A5)
- CDC20 (cell division cycle 20)
